activation of reciprocal meiotic recombination
Schizosaccharomyces pombe, Gene Ontology annotations

Any process that starts the inactive process of reciprocal meiotic recombination. Reciprocal meiotic recombination is the cell cycle process in which double strand breaks are formed and repaired through a double Holliday junction intermediate.

Identifier: GO:0010846
Parent terms: is a positive regulation of reciprocal meiotic recombination
Aspect: biological process
Evidence codes: IMP mutant phenotype

Genes annotated directly (1):
- atf1 (Atf-CREB family transcription factor Atf1): involved in, IMP PMID:9391101
